Organism: Homo sapiens
Source: TransmiR v3, ChIP-seq

Level 1: binding at a predicted promoter (219):
hsa-let-7a-3, hsa-let-7b, hsa-let-7i, hsa-mir-101-1, hsa-mir-10395, hsa-mir-10396a, hsa-mir-10398, hsa-mir-103a-1, hsa-mir-10525, hsa-mir-10a, hsa-mir-11401, hsa-mir-1181, hsa-mir-1182, hsa-mir-1184-1, hsa-mir-1204, hsa-mir-1205, hsa-mir-1206, hsa-mir-1207, hsa-mir-12121, hsa-mir-12124, hsa-mir-12129, hsa-mir-12135, hsa-mir-12136, hsa-mir-1231, hsa-mir-1234,
hsa-mir-1237, hsa-mir-1243, hsa-mir-1247, hsa-mir-1255a, hsa-mir-1268b, hsa-mir-1288, hsa-mir-1302-3, hsa-mir-130b, hsa-mir-132, hsa-mir-146b, hsa-mir-1538, hsa-mir-15a, hsa-mir-16-1, hsa-mir-181c, hsa-mir-181d, hsa-mir-1913, hsa-mir-1914, hsa-mir-196b, hsa-mir-21, hsa-mir-212, hsa-mir-22, hsa-mir-23a, hsa-mir-24-2, hsa-mir-26a-2, hsa-mir-26b,
hsa-mir-27a, hsa-mir-301b, hsa-mir-3085, hsa-mir-30a, hsa-mir-3133, hsa-mir-3134, hsa-mir-3150a, hsa-mir-3155a, hsa-mir-3157, hsa-mir-3164, hsa-mir-3183, hsa-mir-3185, hsa-mir-3190, hsa-mir-3191, hsa-mir-3202-1, hsa-mir-342, hsa-mir-345, hsa-mir-3610, hsa-mir-3613, hsa-mir-3616, hsa-mir-3619, hsa-mir-3648-2, hsa-mir-3649, hsa-mir-3657, hsa-mir-3667,
hsa-mir-3671, hsa-mir-3678, hsa-mir-3680-2, hsa-mir-3714, hsa-mir-378a, hsa-mir-3940, hsa-mir-3942, hsa-mir-3978, hsa-mir-4286, hsa-mir-4295, hsa-mir-4425, hsa-mir-4464, hsa-mir-4486, hsa-mir-4513, hsa-mir-4514, hsa-mir-4515, hsa-mir-4519, hsa-mir-4522, hsa-mir-4530, hsa-mir-4634, hsa-mir-4638, hsa-mir-4648, hsa-mir-4660, hsa-mir-4668, hsa-mir-4673,
hsa-mir-4678, hsa-mir-4690, hsa-mir-4709, hsa-mir-4714, hsa-mir-4724, hsa-mir-4731, hsa-mir-4740, hsa-mir-4742, hsa-mir-4747, hsa-mir-4748, hsa-mir-4753, hsa-mir-4755, hsa-mir-4763, hsa-mir-4785, hsa-mir-4794, hsa-mir-4802, hsa-mir-4804, hsa-mir-483, hsa-mir-486-1, hsa-mir-491, hsa-mir-5008, hsa-mir-5009, hsa-mir-504, hsa-mir-5087, hsa-mir-5089,
hsa-mir-5093, hsa-mir-5094, hsa-mir-5191, hsa-mir-548aa-2, hsa-mir-548ax, hsa-mir-548h-3, hsa-mir-548s, hsa-mir-550a-2, hsa-mir-550a-3, hsa-mir-550b-1, hsa-mir-5579, hsa-mir-5584, hsa-mir-563, hsa-mir-568, hsa-mir-5684, hsa-mir-5690, hsa-mir-5692c-2, hsa-mir-5693, hsa-mir-582, hsa-mir-583, hsa-mir-592, hsa-mir-604, hsa-mir-6070, hsa-mir-6080, hsa-mir-609,
hsa-mir-6131, hsa-mir-6132, hsa-mir-614, hsa-mir-616, hsa-mir-620, hsa-mir-626, hsa-mir-636, hsa-mir-638, hsa-mir-639, hsa-mir-641, hsa-mir-647, hsa-mir-6504, hsa-mir-6506, hsa-mir-6513, hsa-mir-652, hsa-mir-6529, hsa-mir-661, hsa-mir-663a, hsa-mir-6720, hsa-mir-6730, hsa-mir-6736, hsa-mir-6737, hsa-mir-6740, hsa-mir-6742, hsa-mir-6748,
hsa-mir-6755, hsa-mir-6773, hsa-mir-6778, hsa-mir-6790, hsa-mir-6791, hsa-mir-6793, hsa-mir-6796, hsa-mir-6799, hsa-mir-6800, hsa-mir-6808, hsa-mir-6810, hsa-mir-6818, hsa-mir-6825, hsa-mir-6829, hsa-mir-6830, hsa-mir-6833, hsa-mir-6843, hsa-mir-6847, hsa-mir-6849, hsa-mir-6857, hsa-mir-6859-2, hsa-mir-6872, hsa-mir-6876, hsa-mir-6880, hsa-mir-6883,
hsa-mir-6885, hsa-mir-708, hsa-mir-7107, hsa-mir-7156, hsa-mir-718, hsa-mir-760, hsa-mir-7845, hsa-mir-7854, hsa-mir-7976, hsa-mir-8057, hsa-mir-8066, hsa-mir-8082, hsa-mir-8089, hsa-mir-9-2, hsa-mir-938, hsa-mir-939, hsa-mir-943, hsa-mir-9718, hsa-mir-9899

Level 2: binding at a promoter supported by high-throughput data (184):
hsa-mir-761, hsa-let-7e, hsa-mir-933, hsa-mir-877, hsa-mir-4695, hsa-mir-6719, hsa-mir-3658, hsa-mir-6785, hsa-mir-6886, hsa-mir-4803, hsa-mir-6749, hsa-mir-6804, hsa-mir-589, hsa-mir-648, hsa-mir-4422, hsa-mir-581, hsa-mir-3136, hsa-mir-5706, hsa-mir-15b, hsa-mir-924, hsa-mir-4642, hsa-mir-6758, hsa-mir-5583-2, hsa-mir-542, hsa-mir-1255b-2,
hsa-mir-6831, hsa-mir-548aw, hsa-mir-6781, hsa-mir-1281, hsa-mir-7113, hsa-mir-548k, hsa-mir-7851, hsa-mir-7844, hsa-mir-1277, hsa-mir-4329, hsa-mir-1178, hsa-mir-1303, hsa-mir-567, hsa-mir-1180, hsa-mir-1296, hsa-mir-30c-1, hsa-mir-4458, hsa-mir-125a, hsa-mir-8055, hsa-mir-6819, hsa-mir-4312, hsa-mir-2355, hsa-mir-505, hsa-mir-6882, hsa-mir-6780b,
hsa-mir-450a-2, hsa-mir-7703, hsa-mir-4474, hsa-mir-615, hsa-mir-1273c, hsa-mir-6721, hsa-mir-450b, hsa-mir-3684, hsa-mir-4685, hsa-mir-6832, hsa-mir-4326, hsa-mir-92b, hsa-mir-6780a, hsa-mir-8085, hsa-mir-4459, hsa-mir-4657, hsa-mir-489, hsa-mir-3691, hsa-mir-4315-1, hsa-mir-99b, hsa-mir-1285-1, hsa-mir-1305, hsa-mir-450a-1, hsa-mir-16-2, hsa-mir-6750,
hsa-mir-4438, hsa-mir-4796, hsa-mir-4659a, hsa-mir-4745, hsa-mir-3173, hsa-mir-484, hsa-mir-676, hsa-mir-4733, hsa-mir-3128, hsa-mir-6735, hsa-mir-4473, hsa-mir-605, hsa-mir-4691, hsa-mir-597, hsa-mir-503, hsa-mir-499a, hsa-mir-6806, hsa-mir-1282, hsa-mir-548t, hsa-mir-6757, hsa-mir-3162, hsa-mir-3139, hsa-mir-1273d, hsa-mir-130a, hsa-mir-4639,
hsa-mir-4511, hsa-mir-1469, hsa-mir-3677, hsa-mir-6875, hsa-mir-4653, hsa-mir-4467, hsa-mir-4781, hsa-mir-4485, hsa-mir-5586, hsa-mir-548l, hsa-mir-551b, hsa-mir-4730, hsa-mir-3960, hsa-mir-6729, hsa-mir-4727, hsa-mir-6864, hsa-mir-1278, hsa-mir-1304, hsa-mir-4741, hsa-mir-4677, hsa-mir-3659, hsa-mir-4665, hsa-mir-5090, hsa-mir-591, hsa-mir-4641,
hsa-mir-586, hsa-mir-6797, hsa-mir-30e, hsa-mir-93, hsa-mir-25, hsa-mir-5000, hsa-mir-1256, hsa-mir-3127, hsa-mir-653, hsa-mir-3611, hsa-mir-6801, hsa-mir-569, hsa-mir-6075, hsa-mir-940, hsa-mir-3158-1, hsa-mir-4448, hsa-mir-548d-1, hsa-mir-1254-1, hsa-mir-4797, hsa-mir-6870, hsa-mir-6865, hsa-mir-4315-2, hsa-mir-6803, hsa-mir-612, hsa-mir-106b,
hsa-mir-1915, hsa-mir-6741, hsa-mir-1290, hsa-mir-4782, hsa-mir-4721, hsa-mir-8077, hsa-mir-6762, hsa-mir-4480, hsa-mir-555, hsa-mir-5001, hsa-mir-3653, hsa-mir-6827, hsa-mir-3163, hsa-mir-4506, hsa-mir-6508, hsa-mir-637, hsa-mir-33a, hsa-mir-28, hsa-mir-5585, hsa-mir-4646, hsa-mir-29b-2, hsa-mir-2861, hsa-mir-5687, hsa-mir-6889, hsa-mir-548ac,
hsa-mir-6747, hsa-mir-29c, hsa-mir-320a, hsa-mir-1236, hsa-mir-942, hsa-mir-7706, hsa-mir-424, hsa-mir-629, hsa-mir-6802

Transcription factor: ZNF341 (zinc finger protein 341)
